Scn7a
Mus musculus, miEAA, miRTarBase mature

microRNAs (2):
- mmu-miR-1192
- mmu-miR-495-3p
